GO term: citrate-L-glutamate ligase activity
Species: Macaca mulatta
Database: Gene Ontology annotations
Description: Catalysis of the reaction: ATP + citrate + L-glutamate = ADP + phosphate + beta-citryl-L-glutamate.
Identifier: GO:0072591
Parent terms: is a ligase activity, forming carbon-nitrogen bonds
Aspect: molecular function
Evidence codes: IBA biological aspect of ancestor

Genes annotated directly (2):
- RIMKLB (ribosomal modification protein rimK like family member B): enables, IBA
- A0A5F7ZZA2: enables, IBA
